# ZSCAN4 (zinc finger and SCAN domain containing 4)

Organism: Homo sapiens
Source: ChEA3 tissue library, other lower GI
Content: genes co-expressed with the factor in samples of this tissue

Co-expressed genes (300):
SPATA9, RP3-382I10.7, CTD-2561J22.2, MEIOB, RP11-724O16.1, RP11-258C19.4, RP11-458F8.1, RP11-255H23.5, OSTCP1, RP11-562I5.2, RP11-278C7.1, DENR, RP11-517P14.7, RP11-397J20.1, SEPTIN14, RP11-110I1.5, RP3-468K18.6, RANP4, CTD-2623N2.3, FAM217A, RP11-242D8.2, TRIM60P18, RP11-562I5.1, RP11-478C6.6, NXT2,
FOXD4L5, AC008914.1, VN1R83P, RP1-7G5.5, PSMD12, RP11-611L7.2, AC069282.6, B3GALNT1, RP13-210D15.8, RP11-326C3.16, SMIM17, RP11-410L14.1, ZBTB6, ZNF878, BNIP3P17, RP11-585F1.6, GOLGA8J, NOXRED1, POLR2KP1, BMS1P16, MT-ATP8, DCD, AC073415.2, AL109927.1, SNRNP48,
ZNF726, TMEM167B, PCNP, CHORDC1, CTD-2062F14.2, ARL13A, MTATP6P26, ACTR2, RP11-814E24.3, TAF13, MTND6P21, VPS26A, RP4-800G7.3, RAD23B, UBE2K, MTND5P28, ERVFRD-3, GOLGA8CP, OCLM, GTF2A1, BBS10, CATSPERE, RP11-603J24.9, LRRC39, AC008746.5,
YWHAZP4, VN1R81P, SPCS3, RP11-1365D11.1, YAP1, GXYLT1, MSTN, SPATA2P1, ZRANB2, SCML2P2, ELOCP19, EIF3EP1, TTC14, SLC22A16, PAIP1P1, JRKL, XRCC4, RPL31P52, WDSUB1, RP11-728K20.1, TLCD4-RWDD3, EIF1AX, SLC68A2P, SET, FAM76B,
HNRNPH1, FGFR1OP2, TRA2A, HNRNPA3P12, DCAF17, DSCC1, AC087350.1, DPY19L2P4, UFM1, RP11-488L18.4, DCAF12L2, IMPG1, RP11-390G14.1, AC079753.4, RP11-797H7.1, CTD-2542C24.14, VN1R42P, SRSF10, PTGES3, FAM199X, ZNF816-ZNF321P, PURB, PTGES3P2, ENPP5, OOSP1P2,
TAS2R20, SLC25A36, MAGOH2P, SFPQ, HAT1, CTD-2331H12.5, ANP32E, MZT1, GTF2H2C_2, HTR1F, MTPN, RUMY4, IGIP, ZFP2, AC005776.1, SOCS4, ZNF670, RP3-418A9.3, C18orf54, STAM2, UBE2E1, UBE2FP3, ZNF833P, POLI, PPP1CB,
MTX3, PPP6C, ESM1, SUMO2P19, CTC-493P15.2, TIGD7, MYBL1, ZNF443, TMEM123, RBM45, RP11-266L9.3, RIMOC1, RP11-454L9.2, DYNLT2, ARFIP1, ALG6, C1GALT1C1, MIS12, EIF4EP1, RP11-526D8.11, TMEM263, FMR1, SNRPGP14, ZNF770, CTA-246H3.11,
ZNF572, TMED10, FCF1P2, AACSP1, CALM2P2, RP11-30L15.4, RP11-586E1.1, AC004383.3, NDFIP1, FGF8, SEC63, TAS2R10, ZNF887P, IFT80, CDC42, ZNF204P, TEX30, CTAGE7P, ZNF849P, AP1S2, AC026369.1, ZNF182, BMI1, BIVM, RP11-678L1.1,
COPS2, ZNF732, CNTN3, CNTNAP3P1, CTD-3105H18.4, ZBTB26, DDX6, RP11-210N13.1, CTC-471J1.10, RLIG1, YIPF6, DUS4L, NMD3P1, RP11-463D19.2, MSANTD3-TMEFF1, PRPS1P2, HNRNPA3, LRRC70, IPO7, CYCSP34, ATG4C, AC007000.10, MTND4LP14, EMC2, ABCA11P,
GOLT1B, CBFB, RP11-521C10.1, TMEM167A, RP11-346E8.1, PGBD1, MBLAC2, CTD-2124B8.2, RAB5A, SERP1, PRPF40A, PAX6, NFE2L3P1, CYYR1, SYNCRIP, ZNF253, CGGBP1, EFCAB7, ZDHHC17, RP11-299J3.6, ERI2, RFXAP, ZNF326, SYCP2, CCDC82,
BNIP3P39, SIKE1, ZNF92, MYSM1, RP11-686D22.3, VN1R108P, CH17-260O16.1, COX6CP1, RUNDC3B, SCOC, BCAS2, MICU2, ZNF391, AL138706.1, CBX3P2, THOC1, TAF1A, CCNJ, ZFP69, PNISR, MTERF3, ZBTB33, USP1, TRMT13, IMPACT,
AL354822.1, GNPDA2, NHS, KLHDC1, SRSF11, SYPL1, ZNF354C, MATN3, FAR1, RP3-408N23.4, SAR1A, RP11-379B18.1, GLMN, SMIM13, BCLAF1, RPSAP72, RPS3AP53, SPPL2A, CD24, TRIM60P17, MTND4LP13, LARP4, SEPTIN14P4, RP11-536L3.4, RP11-382D8.3
